BATF3
Homo sapiens, Harmonizome dataset Pathway Commons Protein-Protein Interactions

basic leucine zipper transcription factor, ATF-like 3. This gene encodes a member of the basic leucine zipper protein family. The encoded protein functions as a transcriptional repressor when heterodimerizing with JUN. The protein may play a role in repression of interleukin-2 and matrix metalloproteinase-1 transcription.[provided by RefSeq, Feb 2009] (NCBI Entrez Gene Database, 55509)

Link: http://www.ncbi.nlm.nih.gov/gene/55509
Set type: interacting protein
Association: protein-protein associations from low-throughput or high-throughput protein-protein interaction data
Measurement: association by data aggregation

Genes (31):
- HLF (HLF transcription factor, PAR bZIP family member)
- CEBPE (CCAAT enhancer binding protein epsilon)
- CREB3 (cAMP responsive element binding protein 3)
- NFATC2IP (nuclear factor of activated T cells 2 interacting protein)
- BATF (basic leucine zipper ATF-like transcription factor)
- ATF4 (activating transcription factor 4)
- CEBPG (CCAAT enhancer binding protein gamma)
- CEBPD (CCAAT enhancer binding protein delta)
- EPAS1 (endothelial PAS domain protein 1)
- CREB3L4 (cAMP responsive element binding protein 3 like 4)
- CEBPB (CCAAT enhancer binding protein beta)
- CREB5 (cAMP responsive element binding protein 5)
- CREB3L1 (cAMP responsive element binding protein 3 like 1)
- JUNB (JunB proto-oncogene, AP-1 transcription factor subunit)
- CEBPA (CCAAT enhancer binding protein alpha)
- DBP (D-box binding PAR bZIP transcription factor)
- MAFF (MAF bZIP transcription factor F)
- DDIT3 (DNA damage inducible transcript 3)
- JUND (JunD proto-oncogene, AP-1 transcription factor subunit)
- MAFK (MAF bZIP transcription factor K)
- TEF (TEF transcription factor, PAR bZIP family member)
- ATF2 (activating transcription factor 2)
- JUN (Jun proto-oncogene, AP-1 transcription factor subunit)
- PGR (progesterone receptor)
- ATF7 (activating transcription factor 7)
- NFIL3 (nuclear factor, interleukin 3 regulated)
- BACH2 (BACH transcriptional regulator 2)
- MAFG (MAF bZIP transcription factor G)
- CREB3L3 (cAMP responsive element binding protein 3 like 3)
- ATF5 (activating transcription factor 5)
- ATF3 (activating transcription factor 3)
